POLR2D (Homo sapiens): relations recorded in curated interaction databases

POLR2D interacts with ACTR1A (BioGRID) [PMID 26344197]; ADAMTS6 (BIND) [PMID 15893730]; APC (BIND) [PMID 15893730]; ARHGEF19 (IntAct/BioGRID) [PMID 32203420]; ASB6 (IntAct/BioGRID) [PMID 28514442, 33961781]; ATF7IP (HPRD) [PMID 10777215]; BNIP1 (BIND) [PMID 15893730]; BRCA1 (BioGRID/HPRD) [PMID 10725406, 22990118]; BRD4 (BioGRID) [PMID 32416067]; BRD8 (BIND) [PMID 15893730]; C1QTNF2 (BIND) [PMID 15893730]; CAMK2A (BIND) [PMID 15893730]; CCN6 (IntAct/BioGRID) [PMID 28514442]; CCNB1 (BIND) [PMID 15893730]; CCNH (IntAct) [PMID 33707221]; CCNO (BIND) [PMID 15893730]; CDK7 (BIND/IntAct) [PMID 15893730, 33707221]; CPNE2 (IntAct/BioGRID) [PMID 28514442, 33961781]; CPSF6 (BioGRID) [PMID 35271311]; CRCP (BioGRID) [PMID 24981860]; CSF2 (BIND) [PMID 15893730]; CTDP1 (DIP/BioGRID) [PMID 18562274, 35271311]; CTR9 (IntAct/BioGRID) [PMID 26496610]; CUL5 (IntAct/BioGRID) [PMID 21145461]; DCTN2 (BioGRID) [PMID 22939629].
POLR2D interacts with DDX21 (BioGRID) [PMID 35271311]; DNAAF10 (BioGRID) [PMID 24981860]; DUSP1 (BIND) [PMID 15893730]; E2F4 (BioGRID) [PMID 35253629]; EGR1 (BIND) [PMID 15893730]; ELAVL1 (BioGRID) [PMID 19322201]; ELOA (BioGRID) [PMID 16957778]; ELOF1 (BioGRID) [PMID 34108663]; ELP2 (BioGRID) [PMID 26344197]; EMX1 (IntAct/BioGRID) [PMID 20211142]; EPAS1 (IntAct/BioGRID) [PMID 24981860]; ERCC2 (IntAct/DIP) [PMID 27193682, 33707221]; ERCC3 (IntAct/DIP) [PMID 27193682, 33707221]; ERCC6 (BioGRID) [PMID 32355176]; ERCC8 (BIND) [PMID 15893730]; ESR1 (BioGRID/HPRD) [PMID 15604093, 16957778]; FAM168A (BioGRID) [PMID 33961781]; FANCL (BioGRID) [PMID 35271311]; FGF1 (BIND) [PMID 15893730]; FGFR4 (BIND) [PMID 15893730]; FOXD1 (BIND) [PMID 15893730]; FST (BIND) [PMID 15893730]; FTL (BioGRID) [PMID 22939629]; GALNT10 (BIND) [PMID 15893730]; GLRX (BIND) [PMID 15893730].
POLR2D interacts with GPN1 (BioGRID) [PMID 24981860, 33961781]; GPN3 (IntAct/BioGRID) [PMID 26186194, 28514442, 33961781]; GTF2A1 (IntAct/DIP) [PMID 27193682, 33707221]; GTF2A2 (IntAct/DIP) [PMID 27193682, 33707221]; GTF2B (IntAct/DIP/BioGRID) [PMID 27193682, 33707221, 35271311, 35831314]; GTF2E1 (IntAct/DIP) [PMID 27193682, 33707221]; GTF2E2 (IntAct/DIP) [PMID 27193682, 33707221]; GTF2F1 (IntAct/DIP/BioGRID) [PMID 18562274, 22939629, 27193682, 33707221, 35271311]; GTF2F2 (IntAct/DIP) [PMID 18562274, 27193682, 33707221]; GTF2H1 (IntAct) [PMID 33707221]; GTF2H2 (IntAct/DIP) [PMID 27193682, 33707221]; GTF2H3 (IntAct/DIP) [PMID 27193682, 33707221]; GTF2H4 (IntAct/DIP) [PMID 27193682, 33707221]; GTF2H5 (IntAct/DIP) [PMID 27193682, 33707221]; H2BC21 (BioGRID) [PMID 35271311]; H4C1 (BioGRID) [PMID 30804502, 35271311]; H4C11 (BioGRID) [PMID 30804502, 35271311]; H4C12 (BioGRID) [PMID 30804502, 35271311]; H4C13 (BioGRID) [PMID 30804502, 35271311]; H4C14 (BioGRID) [PMID 30804502, 35271311]; H4C15 (BioGRID) [PMID 30804502, 35271311]; H4C16 (BioGRID) [PMID 30804502, 35271311]; H4C2 (BioGRID) [PMID 30804502, 35271311]; H4C3 (BioGRID) [PMID 30804502, 35271311]; H4C4 (BioGRID) [PMID 30804502, 35271311].
POLR2D interacts with H4C5 (BioGRID) [PMID 30804502, 35271311]; H4C6 (BioGRID) [PMID 30804502, 35271311]; H4C8 (BioGRID) [PMID 30804502, 35271311]; H4C9 (BioGRID) [PMID 30804502, 35271311]; HAVCR1 (BIND) [PMID 15893730]; HDAC3 (BIND) [PMID 15893730]; HOXC9 (IntAct/BioGRID) [PMID 20211142]; IKBKG (IntAct/BioGRID) [PMID 20211142]; IL3 (BIND) [PMID 15893730]; IL4 (BIND) [PMID 15893730]; IL5 (BIND) [PMID 15893730]; IL9 (BIND) [PMID 15893730]; INTS10 (BioGRID) [PMID 16239144]; INTS3 (BioGRID) [PMID 20133760]; INTS5 (BioGRID) [PMID 20133760]; INTS6 (BioGRID) [PMID 20133760]; IRF1 (BIND) [PMID 15893730]; LIMK1 (IntAct/BioGRID) [PMID 26496610]; LIN28A (IntAct) [PMID 34816099]; LMO2 (IntAct/BioGRID) [PMID 28514442, 33961781]; MAP3K1 (BIND) [PMID 15893730]; MCFD2 (BioGRID) [PMID 26344197]; MCM3 (BioGRID) [PMID 26344197]; MED1 (IntAct/BioGRID) [PMID 24981860, 28514442]; MED10 (IntAct/BioGRID) [PMID 15175163, 24981860, 33707221, 35271311].
POLR2D interacts with MED11 (IntAct/BioGRID) [PMID 33707221, 35271311]; MED14 (IntAct/BioGRID) [PMID 24981860, 33707221, 35271311]; MED15 (IntAct) [PMID 33707221]; MED16 (IntAct) [PMID 33707221]; MED17 (IntAct/BioGRID) [PMID 24981860, 33707221, 35271311]; MED18 (IntAct) [PMID 33707221]; MED19 (IntAct/BioGRID) [PMID 15175163, 21729782, 24981860, 33707221, 35271311]; MED20 (IntAct/BioGRID) [PMID 24981860, 33707221]; MED21 (IntAct/BioGRID) [PMID 24981860, 28514442, 33707221, 35271311]; MED22 (IntAct/BioGRID) [PMID 33707221, 35271311]; MED23 (IntAct) [PMID 33707221]; MED24 (IntAct) [PMID 33707221]; MED25 (IntAct) [PMID 33707221]; MED26 (IntAct/BioGRID) [PMID 15175163, 21729782, 24981860]; MED27 (IntAct/BioGRID) [PMID 24981860, 33707221, 35271311]; MED28 (IntAct/BioGRID) [PMID 15175163, 24981860, 33707221, 35271311]; MED29 (IntAct/BioGRID) [PMID 15175163, 33707221, 35271311]; MED30 (IntAct/BioGRID) [PMID 24981860, 33707221]; MED31 (IntAct/BioGRID) [PMID 33707221, 35271311]; MED4 (IntAct/BioGRID) [PMID 24981860, 33707221, 35271311]; MED6 (IntAct/BioGRID) [PMID 24981860, 33707221, 35271311]; MED7 (IntAct) [PMID 33707221]; MED8 (IntAct/BioGRID) [PMID 24981860, 33707221, 35271311]; MED9 (IntAct/BioGRID) [PMID 15175163, 33707221, 35271311]; MNAT1 (IntAct) [PMID 33707221].
POLR2D interacts with MSX2 (BIND) [PMID 15893730]; MYC (BioGRID) [PMID 35013218]; MYCN (BioGRID) [PMID 35013218]; MYZAP (BioGRID) [PMID 24981860, 26186194, 28514442, 33961781]; NEURL4 (IntAct) [PMID 29426014]; NMNAT1 (IntAct/BioGRID) [PMID 24981860]; NPM1 (BIND) [PMID 15893730]; NUDCD1 (IntAct) [PMID 29021621]; ONECUT1 (BIND) [PMID 14988562]; P4HA2 (BIND) [PMID 15893730]; PCDHGA7 (BIND) [PMID 15893730]; PCNA (DIP) [PMID 18562274]; PDLIM4 (BIND) [PMID 15893730]; PDRG1 (BioGRID) [PMID 24981860]; PFDN2 (BioGRID) [PMID 24981860]; PHRF1 (BioGRID) [PMID 32460013]; PIH1D1 (IntAct/BioGRID) [PMID 24981860, 26186194, 28514442, 28515276, 33961781]; PIN1 (BioGRID) [PMID 33961781]; POLR1A (BioGRID) [PMID 24981860]; POLR1B (BioGRID) [PMID 24981860]; POLR1C (BioGRID) [PMID 24981860]; POLR1D (BioGRID) [PMID 24981860]; POLR1E (BioGRID) [PMID 24981860]; POLR1G (BioGRID) [PMID 24981860]; POLR1H (BioGRID) [PMID 24981860].
POLR2D interacts with POLR2A (BIND/IntAct/DIP/BioGRID/HPRD) [PMID 10567706, 10725406, 18562274, 22939629, 24981860, 26344197 and 6 more]; POLR2B (BIND/IntAct/DIP/BioGRID/HPRD) [PMID 10567706, 10725406, 18562274, 22939629, 24981860, 26344197 and 5 more]; POLR2C (BIND/IntAct/DIP/BioGRID/HPRD) [PMID 10567706, 10725406, 18562274, 22939629, 24981860, 26344197 and 4 more]; POLR2E (BIND/IntAct/DIP/BioGRID/HPRD) [PMID 10567706, 10725406, 18562274, 24981860, 26344197, 27193682 and 4 more]; POLR2F (IntAct/DIP/BioGRID/HPRD) [PMID 10725406, 24981860, 27193682, 33707221, 33961781, 35271311]; POLR2G (BIND/IntAct/DIP/BioGRID/HPRD) [PMID 10567706, 10725406, 16282592, 18562274, 22939629, 24981860 and 9 more]; POLR2H (BIND/IntAct/DIP/BioGRID/HPRD) [PMID 10567706, 10725406, 18562274, 24981860, 27193682, 33707221 and 1 more]; POLR2I (IntAct/DIP/BioGRID/HPRD) [PMID 10725406, 18562274, 22939629, 24981860, 26344197, 27193682 and 3 more]; POLR2J (IntAct/DIP/BioGRID/HPRD) [PMID 10725406, 15282305, 17643375, 18562274, 24981860, 27193682 and 4 more]; POLR2J2 (BioGRID) [PMID 33961781]; POLR2J3 (BioGRID) [PMID 33961781]; POLR2K (BIND/IntAct/DIP/BioGRID/HPRD) [PMID 10567706, 10725406, 24981860, 27193682, 33707221, 35271311]; POLR2L (BIND/IntAct/DIP/BioGRID/HPRD) [PMID 10567706, 10725406, 21988832, 24981860, 27193682, 28514442 and 2 more]; POLR2M (IntAct/BioGRID) [PMID 24981860, 26186194, 28514442, 33961781]; POLR3A (BioGRID) [PMID 24981860]; POLR3B (BioGRID) [PMID 24981860]; POLR3D (BioGRID) [PMID 24981860]; POLR3E (BioGRID) [PMID 24981860]; POLR3H (BioGRID) [PMID 24981860]; POLR3K (BioGRID) [PMID 24981860]; POU4F3 (BIND) [PMID 15893730]; PPP2CA (BioGRID) [PMID 35271311]; PRC1 (BioGRID) [PMID 31586073]; PRMT5 (DIP) [PMID 18562274]; PSMB9 (BioGRID) [PMID 16957778].
POLR2D interacts with PUS7 (BioGRID) [PMID 26344197]; RAD50 (BIND) [PMID 15893730]; RAD51 (DIP) [PMID 18562274]; RBBP6 (IntAct) [PMID 18230642, 18624398]; RBM45 (BioGRID) [PMID 33961781]; RECQL5 (IntAct/DIP/BioGRID) [PMID 18562274, 24981860, 28514442, 33961781]; RHOBTB3 (BIND) [PMID 15893730]; RNGTT (IntAct/BioGRID) [PMID 24981860, 27432908, 27880917, 29395067]; RPAP2 (IntAct/BioGRID) [PMID 17643375, 24981860, 28514442, 33961781, 35271311]; RPAP3 (BioGRID) [PMID 24981860]; RPRD1A (IntAct/BioGRID) [PMID 24981860, 28514442, 33961781]; RPRD1B (IntAct/BioGRID) [PMID 24981860, 26186194, 28514442, 33961781]; RPRD2 (IntAct/BioGRID) [PMID 24981860]; SCAF1 (IntAct/BioGRID) [PMID 24981860]; SCAF4 (IntAct/BioGRID) [PMID 24981860]; SEM1 (BioGRID) [PMID 35271311]; SIRT6 (BioGRID) [PMID 34244565]; SLC22A4 (BIND) [PMID 15893730]; SLC22A5 (BIND) [PMID 15893730]; SMARCD1 (BioGRID) [PMID 26344197]; SMARCD3 (BioGRID) [PMID 22939629, 26344197]; SNRPA (BioGRID) [PMID 35271311]; SNRPA1 (BioGRID) [PMID 26344197]; SNRPC (BioGRID) [PMID 35271311]; SRC (BioGRID) [PMID 16957778].
POLR2D interacts with SRP9 (BioGRID) [PMID 35271311]; SSRP1 (BioGRID) [PMID 35271311]; SUPT5H (IntAct/BioGRID) [PMID 26496610, 35271311]; SUPT6H (IntAct/BioGRID) [PMID 24981860]; SYDE1 (IntAct/BioGRID) [PMID 28514442, 33961781]; TAF7 (BIND) [PMID 15893730]; TBP (IntAct/DIP/BioGRID) [PMID 27193682, 33707221, 35271311]; TCEA1 (IntAct/DIP) [PMID 27193682]; TCF7 (BIND) [PMID 15893730]; TNIP2 (BioGRID) [PMID 27609421]; TOP1 (BioGRID) [PMID 35271311]; TPT1 (BioGRID) [PMID 28846114]; TRIM29 (IntAct/BioGRID) [PMID 20211142]; URI1 (BioGRID) [PMID 24981860]; UXT (BioGRID) [PMID 24981860]; VHL (BioGRID) [PMID 24981860]; WDR77 (DIP) [PMID 18562274]; WWP1 (BioGRID) [PMID 33961781]; WWP2 (BioGRID) [PMID 25071155, 31048545, 33961781]; XRCC5 (BioGRID) [PMID 12393188]; YWHAE (BioGRID) [PMID 26344197]; ZNF366 (BIND) [PMID 15893730]; ZRANB1 (BioGRID) [PMID 35944360]; ZSCAN1 (IntAct/BioGRID) [PMID 20211142].
POLR2D is affected by magnesium(2+) (IntAct) [PMID 9852112, 14681455, 16769904, 30190596]; zinc(2+) (IntAct) [PMID 9852112, 14681455, 16769904, 30190596].
POLR2D is in a complex with BRCA1 (CORUM) [PMID 9159119, 10725406]; CTDP1 (CORUM) [PMID 15282305]; ERCC2 (CORUM) [PMID 9159119, 9305922]; ERCC3 (CORUM) [PMID 9159119, 9305922]; GTF2B (CORUM) [PMID 9159119, 9305922, 15282305]; GTF2E1 (CORUM) [PMID 9159119, 9305922]; GTF2E2 (CORUM) [PMID 9159119, 9305922]; GTF2F1 (CORUM) [PMID 9159119, 9305922, 15282305]; GTF2F2 (CORUM) [PMID 9159119, 9305922, 15282305]; GTF2H1 (CORUM) [PMID 9159119, 9305922]; GTF2H2 (CORUM) [PMID 9159119, 9305922]; GTF2H3 (CORUM) [PMID 9159119, 9305922]; GTF2H4 (CORUM) [PMID 9159119, 9305922]; MED21 (CORUM) [PMID 9159119]; POLR2A (IntAct/CORUM) [PMID 9159119, 9305922, 9852112, 10725406, 14681455, 15282305 and 2 more]; POLR2B (IntAct/CORUM) [PMID 9159119, 9305922, 9852112, 10725406, 14681455, 15282305 and 2 more]; POLR2C (IntAct/CORUM) [PMID 9159119, 9305922, 9852112, 10725406, 14681455, 15282305 and 2 more]; POLR2E (IntAct/CORUM) [PMID 9159119, 9305922, 9852112, 10725406, 14681455, 15282305 and 2 more]; POLR2F (IntAct/CORUM) [PMID 9159119, 9305922, 9852112, 10725406, 14681455, 15282305 and 2 more]; POLR2G (IntAct/CORUM) [PMID 9159119, 9305922, 9852112, 10725406, 14681455, 15282305 and 2 more]; POLR2H (IntAct/CORUM) [PMID 9159119, 9305922, 9852112, 10725406, 14681455, 15282305 and 2 more]; POLR2I (IntAct/CORUM) [PMID 9159119, 9305922, 9852112, 10725406, 14681455, 15282305 and 2 more]; POLR2J (IntAct/CORUM) [PMID 9159119, 9305922, 9852112, 10725406, 14681455, 15282305 and 2 more]; POLR2K (IntAct/CORUM) [PMID 9159119, 9305922, 9852112, 10725406, 14681455, 15282305 and 2 more]; POLR2L (IntAct/CORUM) [PMID 9159119, 9305922, 9852112, 10725406, 14681455, 15282305 and 2 more].
POLR2D is in a complex with POLR2M (IntAct) [PMID 14681455, 16769904, 30190596]; RPAP1 (CORUM) [PMID 15282305]; TBP (CORUM) [PMID 9159119, 9305922].